Relations of Homo sapiens SCHIP1 in MSigDB transcription factor motif sets, through Pathway Commons

SCHIP1 has its expression controlled by ATF3; ATP12A; ESR1; FOXJ1; GATA1; HNF4A; LMO2; NR3C1; PBX1; TBP.